Regulator: MYBBP1A (MYB binding protein 1a)
Species: Homo sapiens
Database: RegNetwork

Targets (8):
PPARGC1A, DHX30, PCNA, AR, SFTPB, JUN, MYB, NR2E3
